Organism: Homo sapiens
Source: Enrichr library ARCHS4 Cell-lines
Set type: genes most highly and specifically expressed in a cell line or tissue across uniformly processed public RNA-seq samples
Resource: http://amp.pharm.mssm.edu/archs4

Genes (2395):
A1BG A2ML1 AAMDC AARD AASS ABCA17P ABCA6 ABCA8 ABCA9 ABCB5 ABCC9 ABHD1 ABHD12B ABI3BP ABL2 ACAA2 ACAN ACAP1 ACBD7 ACER1 ACKR1 ACOT11 ACOT9 ACOXL ACP7
ACSL6 ACSM2A ACSM2B ACSM6 ACTA2 ACTB ACTBP2 ACTC1 ACTG1 ACTG1P20 ACTG1P9 ACTR10 ADA ADAD2 ADAM12 ADAM19 ADAM20 ADAM29 ADAM32 ADAM33 ADAM3A ADAM5 ADAMDEC1 ADAMTS1 ADAMTS12
ADAMTS16 ADAMTS2 ADAMTS4 ADAMTS5 ADAMTS6 ADAMTS7P4 ADAMTSL1 ADAMTSL3 ADCY2 ADGRD2 ADGRE2 ADGRF1 ADGRL4 ADH4 ADH7 ADIPOQ ADIRF ADRA1A ADRB3 AEBP2 AFMID AGBL1 AGBL4 AGO3 AGXT
AICDA AIRE AK5 AK9 AKAP13 AKAP6 AKAP9 AKR1B1 AKR1B10P2 AKR1B15 AKR1D1 AKR7L AKT3 ALCAM ALDH1A1 ALDH1B1 ALDH6A1 ALG11 ALG14 ALG5 ALPK1 ALPK2 ALPL AMD1P4 AMER2
AMN1 AMY1A AMY1B AMY2B ANAPC11 ANAPC15 ANGPT2 ANGPT4 ANKLE1 ANKRD1 ANKRD10 ANKRD30B ANKRD36 ANKRD36BP1 ANKRD36BP2 ANKRD36C ANKRD40 ANKRD44 ANKRD45 ANKRD7 ANKS1B ANKS4B ANKUB1 ANP32E ANTXR1
ANXA1 ANXA13 ANXA2 ANXA2P2 ANXA5 AP1B1P1 AP3B2 AP4S1 AP5S1 APBB2 APELA APOBEC3C APOBEC3G APOC1P1 APOL2 APOL6 APOOL APOOP5 ARF4 ARF6 ARGFXP2 ARHGAP1 ARHGAP15 ARHGAP24 ARHGAP28
ARHGAP29 ARHGAP42P5 ARHGEF10 ARHGEF6 ARHGEF9 ARID1B ARID2 ARID5B ARIH2OS ARL10 ARL17B ARL3 ARL6IP5 ARMCX1 ARMCX2 ARMCX4 ARNT2 ARPC2 ARPC3 ARPC4 ARPP21 ARRDC3 ARSD ARSG ART3
ASAP1 ASB18 ASB3 ASB4 ASB5 ASIC4 ASPA ASTN2 ASZ1 ATCAY ATG10 ATG12 ATL3 ATOX1 ATP10B ATP1A2 ATP1A4 ATP1B4 ATP2B1 ATP5MC1 ATP5MC2 ATP5ME ATP5MGL ATP5MGP3 ATP5MK
ATP5PBP1 ATP6AP2 ATP6V0D2 ATP6V0E1 ATP8A2P3 ATP8B3 ATRX ATXN3 AXL B2M B3GALNT1P1 B3GALT1 B3GALT2 B3GALT5 B3GAT1 B3GNT6 B4GALT1 BAG4 BAZ2B BBIP1 BCAS4 BCAT1 BCL10 BCL11A BCL2L14
BCL2L15 BCORP1 BCRP5 BEAN1 BEND2 BEST1 BEX3 BHMT2 BICC1 BLACE BLOC1S1 BLOC1S3 BMS1P11 BMS1P16 BMS1P17 BMS1P9 BNC2 BNIP3L BNIP3P28 BNIP3P37 BORCS7 BORCS8 BPI BRD3 BRDT
BRK1 BROX BSND BTBD19 BTBD7P1 BTBD9 BTLA BTNL9 C1GALT1P3 C1QTNF2 C2CD4A C2orf92 C4BPA C4BPB C5AR1 C5AR2 C8orf34 CA14 CA5A CA5B CA6 CABP4 CACNA1A CACNA1D CACNA1S
CACNB4 CACNG8 CACUL1 CADM3 CADPS CAGE1 CALCRL CALD1 CALM1 CALM2 CALU CAMK2D CAP2 CAPN12 CAPZA1 CAPZA2 CARD8 CARM1LP CASP16P CASP2 CASQ2 CATIP CATSPERB CATSPERG CAV1
CAV2 CAV3 CAVIN1 CAVIN2 CAVIN4 CCBE1 CCDC122 CCDC141 CCDC144A CCDC144BP CCDC149 CCDC158 CCDC160 CCDC169 CCDC180 CCDC30 CCDC38 CCDC8 CCDC80 CCDC81 CCDC90B CCL16 CCL22 CCL28 CCL5
CCN1 CCN2 CCN5 CCNB3P1 CCNDBP1 CD163 CD180 CD209 CD22 CD28 CD300LD CD300LG CD34 CD37 CD38 CD3G CD40LG CD44 CD59 CD63 CD82 CD84 CD93 CD99 CDC20B
CDC42 CDC42BPA CDC42EP3 CDH11 CDH13 CDH15 CDH18 CDH19 CDH2 CDH6 CDH7 CDK15 CDK6 CDKL1 CDKL5 CDKN1C CDV3 CEACAM22P CEACAM8 CELA2A CELA3B CELF2 CEP112 CEP126 CEP162
CEP41 CERKL CERS5 CES4A CFAP206 CFAP221 CFAP251 CFAP52 CFAP54 CFAP69 CFAP74 CFH CFL1P1 CFL2 CFLAR CFP CFTR CGAS CHCHD5 CHD9 CHI3L2 CHIAP2 CHIC2 CHMP3 CHORDC1
CHP2 CHRM5 CHRNA1 CHRNB1 CHRNB3 CHRNB4 CHST12 CHST5 CHST6 CHURC1 CHURC1-FNTB CIBAR1P2 CICP12 CIITA CLDN11 CLDN19 CLEC17A CLEC18A CLEC1A CLEC2B CLEC3A CLEC4C CLEC4E CLEC4M CLEC7A
CLIC2 CLIC4 CLIC6 CLLU1 CLMP CLN5 CLNK CLPS CLRN1 CLSTN2 CNDP1 CNEP1R1 CNGB1 CNGB3 CNN2 CNN3 CNOT2 CNOT7 CNOT9 CNP CNPY1 CNR2 CNTN4 CNTNAP3B CNTNAP5
COA3 COL11A1 COL12A1 COL1A1 COL1A2 COL3A1 COL4A1 COL5A1 COL5A2 COL6A1 COL6A3 COL8A1 COLEC11 COLEC12 COLGALT1 COMMD1 COMMD3 COMMD6 COMP COPS4 COPS9 COQ10B CORIN CORO1C COX14
COX16 COX6A2 COX6C COX7BP2 COXFA4 CPAMD8 CPB1 CPEB1 CPLX4 CPM CPQ CPT1C CRACR2A CRB1 CREB3L1 CREB5 CRIM1 CRIP2 CRISPLD2 CRLF3 CRPPA CRX CRYAB CRYBB2 CRYBB2P1
CRYZL1 CSF2RA CSMD2 CSMD3 CSNK1A1 CSRP2 CSRP3 CST6 CSTL1 CSTPP1 CTBP1 CTCFL CTNNA2 CTRC CTSLP2 CTSS CTTN CTTNBP2NL CXCL12 CYB5R5 CYBRD1 CYLC2 CYLD CYP17A1 CYP1A2
CYP20A1 CYP21A1P CYP27C1 CYP2B6 CYP2B7P CYP3A5 CYP46A1 CYP4F11 CYP4F3 CYP4F8 CYP51A1 CYRIA CYSLTR1 CYSLTR2 CYTH4 DAAM1 DAAM2 DAB2 DACT3 DAND5 DAOA DAPK2 DBI DBT DCBLD2
DCD DCDC1 DCHS2 DCLK1 DCN DCUN1D1 DCX DDAH1 DDHD1 DDX25 DDX5 DDX50P1 DDX60L DDX6P2 DECR1 DEDD DEFB103A DEFB103B DENND2A DENND2C DES DGKA DGKB DGKI DHRS9
DIPK2A DISP2 DLC1 DLGAP1 DMAC2L DMBT1L1 DMC1 DMD DNAAF1 DNAAF6 DNAH2 DNAH7 DNAH9 DNAJB13 DNAJB4 DNAJB7 DNAJC15 DNAJC16 DNAJC18 DNAJC22 DNAJC3 DNAL1 DNASE1L3 DNM1P46 DNMT3A
DOCK10 DOCK5 DPH6 DPP4 DPP6 DPPA3 DPPA4 DPYD DPYSL2 DRAM1 DRAXIN DRC3 DRC5 DRC8 DRC9 DSEL DSG3 DST DTWD1 DUOX2 DUSP13B DUSP19 DUXA DUXAP7 DYDC1
DYNAP DYNLL1 DYNLT1 DYNLT3 DYSF DZIP1 E2F3P2 EAF1 ECH1 ECHDC1 EEF1A1P5 EEF1A1P6 EFCAB12 EFCAB3 EFCAB5 EFCAB6 EFHC1 EFNA5 EGR1 EHD2 EIF1AY EIF2S1 EIF2S3 EIF3EP2 EIF3I
EIF4E EIF4EP1 EIF5AL1 EIF5AP2 ELAPOR1 ELL2 ELMOD1 ELN ELOB ELOVL6 EMC4 EML6 EMP1 EMP2 EMP3 EN1 ENAH ENAM ENPP1 ENPP6 EPG5 EPHA1 EPHA10 EPPIN EPS8
ERC1 ERICH3 ERN2 ERVW-1 ESR2 ETFBKMT ETNK1 EVI5 EXD1 EXOC3L2 EXOSC5 EXOSC6 EYA1 EYA3 EYS F13A1 F2RL3 FABP2 FABP3 FABP7 FADS3 FADS6 FAM106A FAM107A FAM110B
FAM110D FAM114A1 FAM151B FAM153B FAM163A FAM169BP FAM171B FAM180A FAM180B FAM186A FAM197Y7 FAM216B FAM221A FAM227A FAM228B FAM47E FAM74A4 FAM76A FAP FASLG FBLIM1 FBLN5 FBN1 FBXL18 FBXL20
FBXO15 FBXO24 FBXO32 FBXO40 FBXO48 FCAR FCN1 FCRL1 FCRL2 FCRL4 FCRL5 FDFT1 FER FER1L5 FERMT2 FEZ1 FFAR1 FFAR2 FFAR4 FGD2 FGD4 FGF1 FGF13 FGF14 FGF23
FGF5 FGF8 FGFR1 FGFR2 FHL2 FILIP1L FITM1 FKBP7 FKBP9 FKBP9P1 FLG2 FLNC FLRT2 FLT1 FLT3LG FMO5 FMO6P FN1 FNDC5 FNIP1 FOS FOSB FOXC2 FOXI3 FOXL2NB
FOXP1 FOXP2 FPR1 FRG1HP FRK FRMD4B FRMD6 FRMD8 FRMPD3 FRRS1L FSHR FSIP2 FSTL1 FTL FTLP10 FTLP3 FTLP6 FUT2 FUT2BP FUT9 G6PC1 G6PC2 GAB3 GABARAP GABPB1
GABRA1 GABRB3 GADL1 GALNT15 GALNT17 GALNTL5 GALR1 GAN GAPDHP65 GAPDHP72 GASK1B GBP1 GBP1P1 GBP3 GBP4 GBP6 GCNT3 GCSAML GDF5-AS1 GDF6 GDI2P2 GDPGP1 GFAP GFI1B GFRA1
GFRAL GGNBP1 GGT5 GGT6 GHR GIMAP1 GIPR GJA1 GJD2 GLB1L GLB1L3 GLG1 GLIPR1 GLIPR1L1 GLIPR1L2 GLIPR2 GLIS3 GLP1R GLRA1 GLRA3 GLRX GLTP GLYATL1P2 GNG11 GNG12
GNRHR2 GOLGA6L1 GOLIM4 GP2 GPATCH2 GPLD1 GPM6A GPR137C GPR141 GPR155 GPR176 GPR22 GPR26 GPR37L1 GPR4 GPR65 GPR82 GPR83 GPR85 GPX6 GPX8 GRAMD2B GREM1 GRIA1 GRK7
GRM6 GRM7 GSDMA GSDMB GSG1 GSN GSTA4 GSTM3 GSTO2 GSTP1 GSTT1 GSTT4 GTF2A2 GTF2F2 GTF2H5 GTF2IP11 GTF2IP7 GTF2IRD2 GTF2IRD2B GTF2IRD2P1 GXYLT2 GYG2P1 H3P6 H4C3 HACD1
HADHB HAMP HAP1 HAS2 HAVCR2 HCAR1 HCN1 HDAC9 HDDC2 HELB HEPACAM HERC2P5 HERC2P8 HERC4 HERPUD1 HEYL HHIP HIF1A HIF3A HIGD1AP17 HLA-DOA HLA-DQA1 HLA-L HLA-V HMCN2
HMGB1P21 HMGB1P39 HMGB1P8 HMGCS1 HMGN1P10 HNMT HNRNPA1L3 HNRNPA1P3 HNRNPA1P40 HNRNPA1P54 HNRNPH1 HOPX HOXC10 HOXC11 HOXC8 HPSE HS3ST1 HS3ST5 HSBP1 HSD17B2 HSD17B7 HSPB2 HSPB3 HSPE1P27 HTN1
HTN3 HTR3B HTR4 HTRA1 HTRA4 HUNK HYAL4 HYCC1 HYKK HYPK IAH1 IARS2P1 IDI1 IDO2 IFI16 IFI27L2 IFI6 IFITM2 IFITM3 IFNW1 IFT22 IFT38 IGDCC4 IGF1 IGF2
IGFBP3 IGFBP7 IGFL2 IGFL4 IGSF6 IKZF3 IL10 IL12B IL12RB1 IL21R IL2RA IL32 IL5RA INGX INHBA INKA2 INMT INO80C INPP4B INPP5B INSL6 INSR INTS6 INTU IP6K3
IPO5P1 IQCF3 ISLR2 ITGA10 ITGA11 ITGA4 ITGA7 ITGAE ITGAX ITGB6 ITGB8 ITGBL1 ITIH5 ITK IYD IZUMO2 JAK3 JAM2 JAM3 JKAMP KANK2 KBTBD12 KCNA7 KCNB1 KCNC2
KCNE1 KCNE4 KCNG4 KCNJ14 KCNJ2 KCNJ5 KCNJ6 KCNK10 KCNK17 KCNK2 KCNK3 KCNK6 KCNMB1 KCNV1 KCTD16 KCTD18 KCTD19 KIAA1210 KIAA1328 KIAA1755 KIF19 KIF6 KIN KIR3DX1 KIRREL3
KLC3 KLF2P2 KLF6 KLF8 KLHL30 KLHL33 KLHL40 KLHL41 KLKP1 KLLN KLRD1 KLRK1 KPNA5 KPNA6 KRT17P5 KRT17P7 KRTAP1-5 KRTAP9-6 KYNU L3MBTL4 LAIR1 LAMA2 LAMB4 LAMP2 LANCL3
LARP4P LASP1NB LAT2 LAX1 LBH LCLAT1 LCN15 LCOR LDB3 LDHAL6CP LDHB LDLRAD1 LECT2 LGALS1 LGI1 LGSN LHFPL5 LHFPL6 LILRA2 LILRA5 LILRA6 LILRB1 LILRB4 LIMA1 LIMS3
LIN28A LIN7C LINC00680 LIPE LIPG LIX1 LLPH LMCD1 LMO7 LMO7DN LMOD3 LONP2 LOXL1 LPAL2 LPAR1 LPIN3 LPO LRCH3 LRIG2 LRRC10 LRRC17 LRRC2 LRRC34 LRRC36 LRRC37A5P
LRRC37A7P LRRC57 LRRC69 LRRC74B LRRC74BNL LRRC75A LRRD1 LRRN4CL LRRTM2 LRTM1 LSAMP LSM12 LSM3P2 LSP1 LST1 LUM LY6G6E LY9 LYL1 LYPD5 LYRM4 LYSMD1 LZTS1 MAB21L3 MACF1
MACROD2 MAEL MAGEB10 MAGED1 MAGI2 MAGOH3P MAN1C1 MAP1A MAP1B MAP1LC3C MAP3K13 MAP3K7CL MAPK1IP1L MARCKS MARCKSL1P2 MARVELD3 MAS1 MAST3 MBD5 MC5R MCF2L2 MCHR2 MCMDC2 MCOLN3 MDM2
MDM4 MDS2 MEDAG MEF2C MEFV MEGF10 MEIOC METTL21EP MFAP4 MFAP5 MGAT4C MGAT4EP MGLL MGST3 MIDEAS MIER1 MILR1 MINAR2 MIPOL1 MITD1 MIXL1 MKRN9P MLANA MLPH MME
MMP19 MMP2 MOB1A MOB3A MOBP MOG MOGAT3 MOK MORF4L1 MORF4L2 MORN3 MPEG1 MPHOSPH8 MPP4 MPV17 MPV17L MR1 MRAP MRAS MRC2 MRLN MROH7 MROH7-TTC4 MRPL47 MRPL57P3
MRPS17 MRPS17P1 MRPS18C MS4A10 MS4A7 MSANTD1 MSC MSMO1 MSR1 MSRB3 MSTN MT1E MT1L MT1M MT2A MT2P1 MTAP MTCO1P19 MTCO1P25 MTCO1P6 MTCO3P12 MTHFD2P1 MTND1P10 MTND1P32 MTND4P30
MTPAP MUC21 MUSK MX2 MXRA8 MYBPH MYCBPAP MYF6 MYH1 MYH11 MYH2 MYH7B MYL1 MYL10 MYL11 MYL12A MYL12B MYL4 MYL6 MYL9 MYLK MYLK3 MYMK MYO15A MYO18B
MYO7B MYOD1 MYOF MYOG MYOM3 MYOZ2 MYOZ3 MYPN MYT1L MZB1 N4BP2L2 NAA38 NAALADL2 NABP1 NALCN NANOG NANOGNB NANOGP1 NAP1L1 NAP1L6P NAV1 NAV2 NAV3 NBDY NBEAL1
NBPF10 NBPF14 NBPF19 NBPF20 NCAM1 NCAPGP1 NCF1 NCK1 NCKAP1L NCMAP NDE1P2 NDN NDST3 NDUFA1 NDUFA12 NDUFA2 NDUFA3 NDUFA9P1 NDUFB3 NDUFB6 NDUFB8 NDUFC1 NDUFC2-KCTD14 NDUFS4 NDUFS5
NDUFV2 NECTIN4 NEDD4 NEDD8 NEGR1 NEK5 NEMF NEXN NF2 NFASC NFIA NFIB NFKBIZ NGFR NHP2 NHSL1 NIBAN3 NIM1K NKAP NLRP11 NLRP12 NLRP8 NME6 NME7 NMT2
NNMT NOG NOP10 NOPCHAP1 NOTCH4 NOTO NOX4 NPAP1 NPAP1P3 NPFFR1 NPHP1 NPHP3 NPIPB4 NPM1P34 NPM1P40 NPR3 NQO1 NR1I3 NREP NRG1 NRXN1 NSG1 NSRP1 NT5DC3 NTM
NTRK3 NUAK1 NUDT3 NUGGC NUPR1 NUTF2 NWD1 NXNL2 ODF2L OLA1P2 OLA1P3 OLAH OLFML2A OLFML2B OLFML3 ONECUT3 OPHN1 OPN1SW OPRD1 OPRM1 OPTN OR10V3P OR11A1 OR13I1P OR1AB1P
OR51E2 OR6K1P OR7A19P OR7D2 OR7E59P OR8S1 OR9Q1 ORAI2 OST4 OSTC OTOA OTUD6A P2RX3 P2RX5-TAX1BP3 P2RX6P P2RX7 P3H2 P4HA2 PABPC1P11 PABPC1P3 PACRG PADI2 PAFAH1B2 PALLD PAN3
PAPSS1 PARK7 PARP15 PARVA PARVB PAX4 PAX5 PBOV1 PCBD2 PCDH11X PCDH11Y PCDH18 PCDH9 PCDHA10 PCDHA4 PCDHA5 PCDHA9 PCDHB1 PCDHB11 PCDHGA1 PCDHGA10 PCDHGA6 PCDHGA8 PCDHGC3 PCSK2
PCSK7 PDCD1LG2 PDCD4 PDCD6IPP2 PDE11A PDE4C PDE4DIP PDE6A PDE6B PDE7B PDGFA PDGFC PDGFRA PDGFRB PDHB PDILT PDLIM2 PDLIM3 PDLIM4 PDZD7 PECAM1 PEDS1 PENK PES1P2 PET100
PF4 PGAM1P5 PGBD4 PGBD5 PGGT1B PGM2L1 PGM5P2 PHACTR2 PHC3 PHLDB2 PHPT1 PHYHD1 PIAS2 PID1 PIGR PINLYP PIP4K2A PIP5K1P2 PITX2 PIWIL3 PKD1L2 PKD2 PLA2G2C PLA2G2D PLA2G4C
PLA2G4D PLA2G4E PLA2G7 PLA2R1 PLAAT3 PLAU PLCB4 PLCE1 PLD5 PLEKHA4 PLEKHD1 PLIN5 PLK2 PLOD2 PLP2 PLPP2 PLXDC1 PLXDC2 PMCHL1 PMP2 PNLIPP1 PNLIPRP1 PNPLA1 PODNL1 POLN
POLR2F POLR2L POMP PON2 POSTN POTEC POTEH POU2AF1 POU5F1B POU5F2 PPFIBP1 PPIAL4C PPIAL4G PPIAP20 PPIAP21 PPIC PPIL4 PPP1CB PPP1R36 PPP1R42 PPP2R2B PPP2R5C PPP3CA PPP5D1P PRAMEF1
PRAMEF19 PRDM14 PRDM5 PRELID3A PRELID3B PRELID3BP8 PRELP PRICKLE1 PRICKLE2 PRKAG2 PRKAG3 PRKD1 PRKN PRKY PRLHR PRND PRR16 PRR19 PRR27 PRR34 PRRG3 PRRX1 PRSS23 PRSS27 PRSS55
PRUNE2 PRXL2C PSMA1 PSMA3 PSMB1 PSMB4 PSMB5 PSMB6 PSMB9 PSME1 PSPHP1 PTCHD1 PTCHD4 PTEN PTGDS PTGIR PTGIS PTGR1 PTGR3 PTPN14 PTPN7 PTPRG PTPRQ PTRH1 PTRHD1
PWP1 PXDN PXYLP1 PYCARD PYGM PYHIN1 QKI R3HDM2 RAB13 RAB18 RAB21 RAB22A RAB30 RAB34 RAB3B RABAC1 RABGAP1L RAD52 RAET1K RANBP17 RAP1BP1 RAP1GDS1 RAP2B RAPH1 RAPSN
RARS1P1 RASAL2 RASGEF1B RASGRF1 RASGRP3 RASGRP4 RASSF4 RAX2 RBFOX1 RBFOX2 RBFOX3 RBM22P2 RBM23 RBM24 RBM6 RBM7 RBMS1 RBMS3 RBMY2FP RBPJ RBX1 RCSD1 RCVRN RD3 RDH16
RDH5 RDH8 RECK REEP3 RENBP REPS2 REV3L REXO1L1P RFTN1P1 RFTN2 RFX4 RGMA RGPD5 RGR RGS13 RGS22 RGS4 RGSL1 RHBDL2 RHBG RHD RHOA RHOH RHOJ RIC3
RILPL1 RIN2 RINL RIPPLY3 RND3 RNF125 RNF144B RNF152 RNF180 RNF217 RNF222 RNF24 RNF7 RNY4P13 RO60 ROMO1 RPAIN RPAP2 RPH3A RPL10AP5 RPL12P16 RPL12P8 RPL15 RPL15P3 RPL17P33
RPL17P50 RPL18A RPL18AP15 RPL21 RPL21P122 RPL21P134 RPL21P135 RPL21P28 RPL21P33 RPL21P39 RPL21P7 RPL21P75 RPL23 RPL23A RPL23AP66 RPL3 RPL32P26 RPL34 RPL34P18 RPL34P27 RPL35P2 RPL36AP41 RPL3L RPL3P2 RPL3P7
RPL41 RPL5P13 RPL5P5 RPL7 RPL7P1 RPL7P2 RPL7P44 RPL7P6 RPL9P16 RPL9P32 RPL9P8 RPLP0P2 RPLP1P13 RPS11P7 RPS14P4 RPS19 RPS20P22 RPS26P47 RPS27L RPS28P7 RPS2P45 RPS3 RPS3AP25 RPS4XP5 RPS5P2
RPS6KA5 RPS6KA6 RPS6P20 RPSAP12 RPSAP67 RRN3P1 RSPH1 RSPH10B2 RSPRY1 RSU1P2 RTN4 RUFY2 RUNX1T1 RUNX2 RWDD2B RYR1 RYR3 S100A10 S100A11 S100A13 S100A16 S100A4 S100A6 SAA2 SACK1F
SAMD9L SANBR SAR1A SAR1B SARDH SARNP SBDS SBF2 SBNO1 SBSPON SCD5 SCG3 SCHIP1 SCIMP SCIN SCML4 SCN1A SCN3B SCN5A SCN7A SCRG1 SCTR SCUBE3 SDC4 SDCCAG8
SDHD SDR16C6P SDS SEC14L5 SEC14L6 SEC22B SEC31A SELENOM SELENOT SELENOW SEMA3C SEMA5A SENP5 SENP7 SEPTIN11 SEPTIN4 SEPTIN7 SEPTIN7P3 SEPTIN7P7 SERAC1 SERF1A SERF1B SERF2 SERINC1 SERINC5
SERPINA10 SERPINE1 SERPINF1 SET SEZ6 SFRP4 SFT2D3 SFTPB SFXN2 SGCA SGCB SGCD SGIP1 SGK3 SGSM1 SH2D3A SH2D6 SH3BGRL SH3BGRL3 SHANK2 SHC4 SHD SHH SHISA2 SHISA9
SHISAL2A SHOX SIAH3 SIDT1 SIGLEC10 SIGLEC11 SIGLEC8 SIM1 SIM2 SIRT2 SIX1 SKA2 SKIL SKP1 SLC11A1 SLC12A2 SLC12A3 SLC12A8 SLC14A1 SLC14A2 SLC15A1 SLC15A2 SLC16A10 SLC19A3 SLC1A6
SLC22A11 SLC22A25 SLC24A2 SLC24A4 SLC25A45 SLC25A6P3 SLC26A4 SLC26A8 SLC27A1 SLC28A2 SLC2A4 SLC2A5 SLC30A2 SLC30A4 SLC30A7 SLC34A2 SLC35D4 SLC35E3 SLC36A2 SLC36A3 SLC38A4 SLC38A6 SLC3A1 SLC47A1 SLC47A2
SLC4A1 SLC4A8 SLC52A1 SLC5A8 SLC60A2P1 SLC6A16 SLC6A20 SLC6A4 SLC7A14 SLC7A9 SLC8A1 SLC9A4 SLC9B1 SLCO1A2 SLFN12L SLFN5 SLIT3 SLITRK2 SLITRK5 SMAD2 SMARCE1 SMIM11B SMIM14 SMIM26 SMIM31
SMIM8 SMU1 SMURF2 SMYD1 SNAP23 SNAPC1 SNRPGP5 SNRPGP9 SNRPN SNTG1 SNX29P2 SNX31 SORBS2 SOX11 SP100 SP110 SP140L SPA17 SPACA3 SPACA7 SPAG11B SPARC SPATA1 SPATA17 SPATA21
SPATA31A7 SPATA4 SPATA6L SPATS2L SPCS1 SPCS2 SPDYE21 SPIB SPINK9 SPMIP11 SPN SPOCD1 SPOCK1 SPTLC3 SRGAP1 SRGAP2B SRGAP2C SRGAP3 SRGN SRP14 SRP19 SRPRB SRPX2 SRSF3 SRSF6
SSBP2 SSPN SSR2 SSR3 SSR4 SSTR2 ST13P19 ST18 ST6GAL2 ST8SIA1 ST8SIA3 ST8SIA5 STAC2 STAM2 STARD13 STARD9 STAT2 STEAP4 STK17B STK3 STK31 STK33 STKLD1 STMN1 STMND1
STPG1 STRC STRN3 STX8 SUGT1 SULF1 SULT1B1 SULT1C2 SULT2A1 SUMO1 SUMO2P8 SVOP SYCP1 SYNC SYNE1 SYNE3 SYNJ2BP SYNPO2 SYNPO2L SYT1 SYT11 SYT12 SYTL2 SZT2 TAC4
TAF1L TAGLN TAPBP TAS2R12P TAS2R4 TAX1BP3 TBC1D19 TBC1D24 TBC1D27P TBL1XR1 TBX15 TCAF2 TCEAL4 TCEAL7 TCEAL8 TCEAL9 TCF23 TCF4 TCF7L1 TCF7L2 TCTN2 TECRL TENM2 TERB1 TERB2
TERF1P5 TET2 TEX35 TEX9 TFAP4 TFF2 TFPI TG TGFB1I1 TGFBI TGIF1 TGM5 THAP12P9 THAP5 THBS1 THRAP3 THUMPD1 THY1 TIAM2 TIE1 TIGD1 TIMM13 TIMP1 TIMP2 TIMP3
TLCD2 TLCD3B TLE4 TLK1 TLL2 TLR10 TLR4 TM2D1 TMBIM4 TMC2 TMCO2 TMED4 TMEFF2 TMEM105 TMEM106B TMEM108 TMEM116 TMEM119 TMEM130 TMEM134 TMEM145 TMEM14C TMEM154 TMEM169 TMEM179B
TMEM210 TMEM212 TMEM213 TMEM220 TMEM232 TMEM233 TMEM236 TMEM239 TMEM256-PLSCR3 TMEM258 TMEM263 TMEM266 TMEM33 TMEM35A TMEM35B TMEM40 TMEM45A TMEM47 TMEM78 TMIGD2 TMPRSS11B TMPRSS11BNL TMPRSS4 TMPRSS7 TMSB10
TMSB10P1 TMSB15A TMSB15B TMSB4X TMSB4XP1 TMSB4XP2 TMSB4XP4 TNFAIP6 TNFRSF13B TNFRSF9 TNFSF14 TNIP3 TNNI1 TNNT2 TNNT3 TNR TNRC6B TNS1 TNS3 TOB1 TOGARAM2 TOR1AIP2 TP53 TPH2 TPI1
TPM1 TPM2 TPM4P1 TPRXL TRA2A TRAPPC2 TRAPPC3L TRAPPC5 TRBJ2-2P TRHDE TRIM13 TRIM22 TRIM38 TRIM5 TRIM55 TRIM59 TRIM60 TRIM69 TRIM72 TRIM73 TRIP11 TRMT10B TRMT9B TRPA1 TRPM1
TRPM3 TRPM6 TRPV3 TSC22D2 TSGA13 TSLIG1 TSLIG3C TSPAN10 TSPAN19 TSPAN6 TSPO TSPYL1 TSPYL3 TTC16 TTC22 TTC3 TTC39C TTC4P1 TTI2 TTLL9 TTN TTPA TUBA1A TUBB6 TUFT1
TULP1 TULP4 TVP23B TWIST1 TXLNA TXNDC15 TYR UACA UBA3 UBE2B UBE2V1P2 UBE2V2 UBE2V2P2 UBE2W UBL5P2 UBTFL11 UFC1 UGCG UGT1A1 UGT1A7 ULBP1 UNC13C UNC45B UNC80 UNGP1
UPB1 UQCR10 UQCR11 UQCRHL USHBP1 USP22 USP29 USP32P1 USP4 USP53 USP9YP21 USP9YP3 VAMP5 VCAN VENTX VENTXP4 VGLL2 VGLL3 VIM VN1R1 VRTN VSIG1 VSIG10 VSIR VSTM1
VSTM2A VSTM4 VSX1 VWA5B1 VWC2 WASHC3 WBP1L WDPCP WDR31 WDR41 WDR83OS WDR93 WFDC1 WHAMMP3 WNT2B WNT5A WNT9B WSB1 WTAP WTIP WWTR1 XAF1 XCR1 XIRP1 XKR4
XKR5 XRRA1 YPEL5 YWHAQP5 YWHAQP6 ZBED11 ZBP1 ZBTB20 ZBTB25 ZBTB43 ZBTB8A ZBTB8B ZC3H11D ZC3H12D ZDHHC15 ZEB1 ZEB2 ZFAND6 ZFHX4 ZFP14 ZFP3 ZFP42 ZFP82 ZFR2 ZFX
ZIC1 ZIK1P1 ZIM3 ZKSCAN7 ZMAT3 ZMAT4 ZNF135 ZNF141 ZNF154 ZNF157 ZNF19 ZNF208 ZNF225 ZNF233 ZNF26 ZNF268 ZNF280D ZNF284 ZNF286A ZNF286B ZNF292 ZNF333 ZNF347 ZNF37A ZNF382
ZNF383 ZNF385C ZNF385D ZNF426 ZNF429 ZNF43 ZNF442 ZNF462 ZNF470 ZNF471 ZNF483 ZNF486 ZNF490 ZNF493 ZNF506 ZNF518B ZNF527 ZNF532 ZNF542P ZNF554 ZNF555 ZNF556 ZNF557 ZNF568 ZNF570
ZNF583 ZNF585A ZNF610 ZNF611 ZNF626 ZNF66 ZNF660 ZNF662 ZNF665 ZNF667 ZNF674 ZNF677 ZNF683 ZNF684 ZNF705G ZNF713 ZNF716 ZNF765 ZNF766 ZNF774 ZNF780A ZNF785 ZNF791 ZNF793 ZNF8
ZNF812P ZNF814 ZNF826P ZNF829 ZNF835 ZNF843 ZNF844 ZNF850 ZNF875 ZNF880 ZNF891 ZNF90P3 ZNF969P ZNF99 ZNG1C ZNG1E ZNG1F ZSCAN18 ZSCAN30 ZSCAN4

Gene set: T24
